Phenotype: short ears
Species: Mus musculus
Database: Mouse Genome Informatics, Mammalian Phenotype annotations of single-gene genotypes
Description: reduced length of the ears
Identifier: MP:0020084
Synonyms: decreased outer ear length
Parent terms: is a small ears

Genes whose perturbation gives this phenotype (4):
- Flg (filaggrin): Flg<ft>/Flg<ft> PMID:4557539
- Bmp5 (bone morphogenetic protein 5): Bmp5<se>/Bmp5<se> PMID:7710253; Bmp5<cfe-se7J>/Bmp5<cfe-se7J> PMID:26234751; Bmp5<se-15THO-I>/Bmp5<se-15THO-I>; 6 more
- Bcl2 (B cell leukemia/lymphoma 2): Bcl2<tm1Dlo>/Bcl2<tm1Dlo> PMID:11709185
- Lmna (lamin A): Lmna<Dhe>/Lmna<+> PMID:20376364
